Transcription factor: Nanog (Nanog homeobox) (part 2 of 5)
Species: Mus musculus
Database: TFLink, small- and large-scale evidence

Targets, continued:
Serpine1 Sox30 Atp5po Smim29 Letm1 Gsg1l Bri3 Pdp2 Klk10 Tent4a Wnt8a Ebf1 Ssr3 Hdac8 Fcgr3 Ap4m1 Cecr2 Cyp11b2 Taf6 Hapln3 Fbxl22 Nup205 Cyp2b10 Cfc1 Timd5
Thoc2l Prkg2 Gpaa1 Ccl20 Galt Lsmem1 Poldip3 9130008F23Rik Rpl23 Zfp493 Abca4 Tdp2 Mrps5 Lamtor3 Magee2 Pank4 Copz1 Zfp654 Mrps34 Onecut3 Dmgdh Lrrk2 Col8a1 Ppp2r5d Pglyrp2
Ftsj1 Ube2e1 Ghr Plod2 Rnf14 Rnf152 Egln1 Dcaf13 Phlda1 Cnnm4 Lin7a Tmprss2 Draxin Dyrk3 Zfp454 Ppfia2 Rnf40 Ankle1 Ipo5 Dus1l Traj13 Gca Tnfrsf13b Snrnp48 Erc2
Npm1 Zfp773 Prox2 Cxcr1 Rfx2 Exosc9 Ngb Sgcd Trbj2-5 Arrdc1 Tmem216 Kctd9 Arhgap45 Smim14 Ubr2 Hoxb9 Cox20 Gprc5c Tsnaxip1 Fbxo34 Ibtk Dgkg Cbx1 Eme1 Mc1r
Agpat1 Sh3tc1 Krt83 Spaca6 Arhgef1 Tmem80 Pomc Adat3 Ppp1r3f Slc52a2 Myadml2 Gm4847 Slc25a16 Acox2 Mtif3 Stx11 Wrnip1 St7 Luc7l U90926 Slc25a26 Stk3 Rsrc2 Cherp Ralbp1
Tfb2m Rrp1b Eif2b3 Gm14322 Shisa8 Tmem150a Cacng2 Hacd1 Zfp143 Sox17 Zfp661 Calcoco1 Aurkb Ddx39b Erc1 Tmem88 Rab28 Hmg20a Rnf8 Marchf1 Zfp566 Ubr4 Psmc3ip Ftl1 Pcyox1
Pign Grik3 Esp23 Crb1 Lamtor1 Wdr90 Dhrs1 Fn3krp Rnf112 Dlat Suclg1 Nsun4 Fam174c Dcaf17 Ube2t Efcab7 Stk16 Plcb1 Efhc1 Lrrc10 St8sia6 Gm29394 Rilp Cotl1 Ikzf2
Msantd1 Alas1 Colq Traj26 Brk1 Tmem150c Npas2 Phlda3 Barhl2 Ankrd34c Bltp1 Ndufa1 Afap1l1 Tmem40 Zfp961 Noc4l Rsl1d1 Chst10 Rbm28 Slc26a8 Fmc1 Or13a19 Psmf1 Plekhg3 Actn1
Peli2 Mfsd12 Pcmtd1 Ate1 Cdk5 Unc5c Sfxn3 Fcrl2 Myocd Coq10a Selenof Nudt14 Dhdds Trim23 Trim6 Selenoi Thbd Hif3a Pcdhga7 Nphp3 Dusp7 Atp23 Cnnm3 Cd160 Rad23a
Spatc1l Zkscan14 Slc25a25 Crot Sirt7 Mettl22 Bst2 Cat Gsdmc Rad23b Dmrt1 Ccdc120 Vti1b Nagk Bdkrb1 Ccr7 Prxl2b Rab17 Rpsa Mmaa Ubl3 Galnt4 Nalf2 Fbxo27 Icam2
Magohb Gata4 Palm3 Ddx23 Rasl10b Pth2 Spink14 Ppara Sowahc Trmt9b Rmi2 Mtcl1 Tarbp2 Pbxip1 Limch1 Rgs10 Zmat2 Capn3 Ankrd2 Mettl14 Cdc37l1 Ak2 S1pr3 Ube4a Rad51ap1
Sorl1 Ppp1r15a Ttc29 Spcs2 Or5p73 Prss53 Col2a1 Gpr61 Eef1akmt2 Vtcn1 Tnfaip8l2 Knl1 Ptch1 Tmem62 Fkbp5 Spin4 Tmem255b Krt33b Scly Pten Wnt6 Idh1 Hspa9 Drd2 Ddo
Trim44 Rprm Aldh6a1 Uqcc6 Mllt10 Tcaf1 Usp43 Ranbp10 Stat5b Pmepa1 Or9s27 Txndc2 F12 Slc31a2 Slfn1 Kazald1 Ier5 Dctn5 Abhd17c Samd9l Vwce Gstp3 Sap30 Fcho2 Hs3st6
Cntnap4 Ifna2 Sct Ror2 Crybb2 Elobl Mgst1 Prepl Selenoh Evi2b Alg9 Rnpep Abca12 Ankrd68 Mink1 Plcxd2 C2cd2 Nubpl Mims2 Cdk15 Polr1d Plekhg2 Hsdl1 Btbd3 Bpifa3
Mrc2 Tnip2 Spatc1 Capn9 Dnajc11 Snx16 Myo18b Smad9 Tut4 Actl7b Clpb Tceal3 Cd300ld Marchf6 Zfp729b Rab38 Ccl7 Atp2c1 4930407I10Rik Hmgb1 Btbd19 Tbcel Gigyf2 Ces2b C2cd2l
Pabpc2 Ehd3 Cxcl13 Slain1 Cd79b Max Slc10a3 Cox6b1 Acot8 Uba1 Dio3 Pnma2 Cgrrf1 Vegfb Rph3a Atosa Syt9 Get1 Sf1 Pitpnc1 Slc26a11 Cstf2t D930048N14Rik Adi1 Gm28557
Vps13c Spata31e5 Pcdhb6 Adprm Jakmip2 Wdfy3 Krt36 Fam169a Frat1 Zfp462 Mnd1 Col1a1 Chrnb4 Tmem269 Nfkbid Gm15128 Ighv8-2 Glrx Zfp365 Sft2d2 Gnb3 Arhgdig Fgfr1 Kpna6 Optn
Uso1 Bin1 Zbtb7b Thap1 Spc24 Mcrip2 Lfng 4930507D05Rik Zbtb8a Phf14 Pfkp Plin4 Sec11c Usp10 Foxo6 Msra Ccdc15 Ddost Tmem252 Arnt2 Ndufb7 Zdhhc23 Jmjd8 Ethe1 Bhlha9
Tchhl1 Decr1 Parp3 Gle1 Slc9a3 Lat Pimreg Eef2k Gm14180 Slc25a38 Katnal2 Per3 Serf1 Pdap1 Ppcs Gm10803 Nectin2 Cracr2a Chaf1a B3galnt1 Tmf1 Sugp2 Hcar1 Tas2r104 Coq4
Fermt1 Ubxn6 Minar1 Pigg Dbnl Prkd2 Atrx Gpat2 Il20rb Tcap Nipal2 Magt1 Mknk2 Arcn1 Slc7a6 Olfml3 Hes2 Plekhd1 Cd5l Zmpste24 Igkv11-125 Pacsin2 Mfsd8 Tlcd1 Carm1
Sirt5 Gm14326 Zzef1 Plb1 Ubald1 Rrh Arl10 Chp1 Mapre1 Dbr1 Parp6 Pgap1 Gm20379 Sema4d Mbnl1 Hdhd2 Morc3 Defb29 Anks1b Fthl17f Cd209a Cpsf4l Sdad1 Rps29 Plxna4
Gtse1 Pgm5 Upk1b Ankrd52 Gm29609 Nkrf Alyref Tbc1d5 Fabp7 Dnah7b Gm3411 Ip6k2 Eno2 Cd80 Aspdh F7 Zic5 Cyp2c50 Cox8a Fgf18 Fkbp3 Trim62 Extl3 Ifi44l Krtap7-1
Ptgds Trbv20 Arhgap9 Tmcc2 Tbc1d20 Ormdl1 Adam9 Chka Wwp1 Sox13 Grip2 Cers1 Mylk4 Rnf215 Gng11 Cdc42se1 Pex11b Traj47 Mmp25 Bicc1 Mettl4 Dynlt4 Mark3 Elovl3 Tbcc
Smg1 Mboat4 Aipl1 Acy3 Sgsm1 Atp11c Cass4 Foxj2 Hoxc5 Trpa1 Tmc7 Gdpd5 Arrdc3 Trf Ano8 Eid2 Or11a4 Chst1 Zfp316 Hus1b Mdc1 Myo6 Bod1 Kat14 Dguok
Polk Eaf2 Rgn Dync1i1 Pdxp Srsf2 Ewsr1 Arap3 Cd244a Selenoo Eri3 Ticam2 Gpd1 Trav17 Oasl1 Caprin1 Ccnb2 Lrrc10b Cox10 Clip3 Hmgcll1 Zdhhc20 Ints7 Mtln Ngrn
Apod Igbp1b Rab3gap2 Gzmk Rasgrp4 Crip3 Rnf214 Ing5 Rhob Cp 4930524J08Rik Top1mt Shisa4 Pde4d Plcb4 Ferry3 Vtn Klrg1 Abr Akr1c13 BC048562 Defb42 Nupr1 Aasdh Kif7
Zdhhc1 S100a1 Psme2 Eddm13 Lyst Hdgfl3 Baz2b Lhx9 Cops5 Bpifb9b Mdk Cpxm2 Gm20449 Tstd2 Cpb2 Secisbp2 Or2bd2 Srgap2 Elf1 Sertad2 Mblac2 Tefm Gramd4 Il22ra2 Nphp1
Bcl6 Spink2 Tm9sf4 Ube2o Lrrc20 Capn13 Taf13 Akap13 Slc26a7 Serp1 Crhbp Dnajc8 Mcf2l Fzd4 Scrt2 Ccdc87 Smarcb1 S100a5 Tmsb4x Zglp1 Exoc2 Abhd12b Tcea3 Tdrd12 Fgd3
Ptprm Ccdc112 Clcn6 Zbtb6 Gm49486 Ccl24 Tamm41 Dppa5a Fut1 Hexd Lzts2 Tmem79 Mrps15 Spata45 Hid1 Atxn2l Med8 Syngr2 Prr15l Nfe2l2 Foxj1 Zfp706 Crem Sh3bgrl3 Or10k2
Mthfsl Zfp958 Pym1 Anxa2r2 Siah1b Gtf2h2 Cdiptos Zfr Ankzf1 Gm12887 Vkorc1l1 Cdc42ep2 Cxcr6 Tbl3 Rhoc Slc3a2 Tas2r138 Slc4a10 Slitrk5 Nxt1 Tlr3 Rad51ap2 Cdc42ep4 Gtf2h3 Tafa2
Tap1 Gm525 Sulf1 Ccdc68 Tmprss13 Rfxap Wdr5b Fam131b Or52b4 Gorab Fnbp1l Cyp2d12 Vps11 Apex1 Tubgcp4 Cdh7 Cfap119 Ing4 Top6bl Sec61a2 4930503L19Rik Ighv9-2 Adap1 Rab3gap1 Pax4
Vmn1r77 Vgll1 Pmfbp1 Tmem98 Chtf18 Kctd13 Pcyt1a Arl15 Plekha7 Gpr137b Thpo Tslp Gdnf Otof Otud5 Ppp1r7 Gjb5 Ccdc54 Vstm2a Runx1t1 Ugt1a6a Npy5r Palmd Or4p19 Chst15
Ccnt2 Pkdcc Gfod2 Zfp974 Pja1 Tcp11 F2rl1 Necab1 Txndc12 Proser2 Ptgir Atxn2 Grap Gm42420 Zmat5 Csnk1e Gngt2 Ldlr Klhl36 Scg5 Zfp612 Gchfr Serpinc1 Nfatc2 Hoxd4
Eif3a Or2b11 Cadm3 Sdr16c5 Scaf1 Chchd1 Mobp Rpgrip1l Eif5a2 Tmem64 Dysf Tctn1 Zfp69 Pabpc1 Lrrc32 Snx8 Tasor Nlrp1b Pappa Dynlt3 Mpv17 Jpt2 Zranb2 Sdr9c7 Mphosph8
Ccna2 Uhrf2 Tmem210 Heatr3 Mif4gd Ptprr Adam17 Meiosin Sp4 Ulk4 Thop1 Slc2a3 Ddrgk1 B4galt7 Eif2s2 Homer1 Gmcl1 Ccndbp1 Pex19 Rpl39l Dcbld2 Lrrc17 Tmem9 Lztfl1 Bmp1
Foxn2 Satl1 Rapgef4 Sec24a Babam1 Serpina3i Hnrnpa0 Habp2 Gjb6 Slc22a8 Cd96 Mreg Apobr Kcnip2 Adgrf1 Large1 Phpt1 Sema6d Ccdc88c Emc9 Plcxd3 Pola2 Ctr9 Ndufc1 Baiap2l2
Phf21a Alox8 Polr3d Pde3b Pigo Irs4 Zbbx Vstm2b Tspyl2 Ssbp4 Vps28 Tmem100 Cblb Prdx4 Cdkn3 Bola1 Cox16 Slc7a13 Ccdc121rt2 Stat6 Phb1 Muc20 Kpna4 Duxf4 Rnf169
Rab27a Gm9945 Tceanc2 Mrpl11 Ccdc174 Fam117b 1700034E13Rik Gimap7 Tubb4a Krtap1-5 Fads3 Spg21 Gm10271 Sf3b6 Zfp37 Zfp523 Fam167a Gm815 Gskip Heca Il13ra1 Smtnl1 Trp53i11 Ighv1-67 Trbv31
Nbl1 Emcn Pdgfrl Pdk3 Ube3a Plcl1 Ms4a15 Pacrgl Orc1 Kcnk16 Psg17 Tcea1 Tgtp1 Atg4a Itpr1 Jup Defb25 Arhgap28 Ubqln5 Clp1 Sult6b1 Zfp54 Rrp7a Sbsn Zfp398
Gm1110 Cd200 Spata7 Rtcb Sox18 Rap1gap Apom Lhx4 Cdh23 Phlda2 Krt78 Resf1 Rhot2 Pter Ednra Dusp19 Pigv Adnp2 Foxred2 Stoml3 Fndc7 Oma1 Dusp9 Slc24a5 E2f5
Flot2 Gm20441 Arfgef3 Gask1b Polb Pdzrn3 Setbp1 Dda1 P2ry14 Slc20a1 Mapk8ip2 Rnf122 Lrrc8c Fam170a Srprb Smad2 Sfxn1 Scn7a Qrfprl Vps13b Prg3 Galnt13 Nobox Rasa3 Cxcl16
Gtf3a Gm527 Nifk Pomk Tmem203 Taar2 Endou Prss35 Zcrb1 Hcn3 Gm20479 Gdf10 Ldhal6b Qsox2 Ssb Sf3a3 Ccdc77 Aadac Mrgprb3 Tpcn1 Rab5a Pianp Avil Ctdp1 Cenpc1
Cd248 Gscdt Tmem237 Eif3k Prx Ddx49 Kcnt1 Ubtd2 Tgoln1 C130073F10Rik Slc16a5 Ercc6 Ift54 Ift20 Lkaaear1 Fkbp2 Gnat2 Arhgef19 Rnps1 Cdkn2d Gm16253 Nes Mcat Asxl1 Usp13
Ceacam13 Nudt3 Hspa14 Sppl3 Pabpc4l Msh3 Prom2 Camta2 BC029722 Spata32 Adcy2 Dtx2 Gm15294 Mgst2 Tmem140 Hdgfl1 Mgat4d Dsc2 Npl Tmem258 Ric3 Zfp93 Gemin7 Gtf2e1 Sertad3
Rgl2 Nop53 Mpp4 Rps11 Kcnab2 Rsl1 Prkar2b Akt3 Ppp1r3e Ncapg Plekhh3 Pi4ka Cnksr3 C1ql4 F8a Rasgrp2 Ndufaf7 Mrpl55 Wdr83 Gja5 Phospho2 Ncoa6 Efcab12 Fbxl12 Ccni
Ebf2 Mcee Degs2 Tnip1 Zfp410 Nanog Mctp2 Oxld1 6330409D20Rik Zfp346 Adgrg4 Apol6 Aplnr Gpatch8 Mr1 Ceacam20 Grp Tcte2 Dhx35 Spon1 Net1 Slc2a8 Grpr Zfp30 Slc25a10
Oas1e Xpo7 Rasgrf1 Rpp30 Fxyd4 Fnip1 Pm20d2 Lca5l Igkj5 Hltf Sult6b2 Miox 4933402J07Rik Zfp383 Aida Ahi1 Stard3 Rer1 Larp6 Lmbr1 Ccdc198 Eml5 Bricd5 Pgm1 Cers6
Fam151b Nsg1 Elfn2 Git2 Gdap1 Rnf7 Gm11733 Usp21 Csrp1 Chst4 Psmb11 Brms1l Alyref2 Laptm4a E2f3 Cysrt1 Carinh Celf4 Map2k6 Ifnar2 Ctif Idi1 Dera Usp49 Zfp382
Ccdc60 Cd200r4 Mgst3 Ypel5 Klc1 Hmgxb3 Rrad Zfp212 Ano4 Ccdc170 Mark4 Cfap44 Tex11 Ubxn11 Mthfd2l Acp7 Tsga10ip Or8k40 Ogt Fam53a Vps26c Cndp1 Erich5 Tnfsf11 Gm11172
Srcap Pcna Smad5 Mxd1 Pank3 Snrnp40 Rnf121 Skp1 Nufip1 Tspan13 Acad10 Gabrb2 Calr Tph2 Lim2 Snca Endog Myt1 4933427D14Rik Asah1 Tubg2 Gm11214 Sertad4 Rab3a Bend7
Mtnap1 Bak1 Gm13030 Dhx40 Gpr82 Itch Atp6v1c2 Brix1 Igsf1 Sh3bp2 Drc1 Kcnj9 Ipo7 Gata3un Ormdl3 Cdc20b Lctl Abhd16a Zfp960 Sephs1 Myof Fbxl14 Slc61a1 Tmem205 Plch2
Pygm Scara5 Zbtb20 Rab14 Rigi Ddn Slc16a1 Mapk1ip1 Mrrf Calm2 Aicda Arhgef28 Arrb1 Ska1 Rpf1 Olr1 Ap1m2 Hells Fra10ac1 Mcl1 Tmt1a3 Arhgap27 3110021N24Rik Mzf1 Cntnap5b
BC106179 Vdac2 Rnf225 6030498E09Rik Irgm1 Mavs Bclaf1 Sox1 Cyp7b1 Raf1 Lce1l Gpa33 Snta1 Ppp1r13l Tmem129 Fbxo22 Exosc8 Sftpa1 Snn Mapk15 Cnpy3 Nfe2l3 Napsa Peli3 Tyw2
Aph1a Lrrc74a Kremen2 Otub1 Tusc3 Pabir1 Med12l Lrrc52 Zfp764 Pgghg Mospd1 Nckap1l Lin54 Foxf2 Sncg Krtap14 Fpr-rs3 Zfp984 B3galt6 Adgrl4 Phtf2 Bnip1 Msantd2 Il33 Mfsd6
Tceal9 Cdh24 Bmerb1 Tmem242 Meiob Mrs2 Tmem181a Fam53b Adrm1b Mpdu1 Btnl1 Tnnt2 Arhgef38 2310003L06Rik Dusp22 Wfikkn1 Shkbp1 Gsdma2 Mest Itgbl1 Srsf6 Glod5 Atp1a1 B9d1 Nfil3
Ptbp2 Ireb2 Rrp8 Fgf20 Cnbd2 Nfkbia Ropn1l Cyp4a31 Nrbp1 Abcc10 Duoxa2 Atxn7l3b Nob1 Vps29 Stau1 Sat1 Rplp1 Ctf1 Thnsl2 Ubiad1 Tmem59l Kxd1 Col22a1 Jhy Map2k4
Plod3 Srr Cwc25 Bgn Mbnl2 Ifitm7 Serinc4 Adcy9 Krtap10-25 Tfip11 Tmem144 Krtap19-1 Acsm3 Senp2 Syce2 Btd Dapk3 Ston2 Irak1bp1 Adam3 Epb41l5 Ddx31 Odf2 Otud1 D8Ertd738e
C8b Rbl2 Spsb4 Gm42878 Thumpd2 Adam22 Cenpp Elovl6 Akip1 Recql Dnaaf3 Or4d11 Abca16 Fmn2 Golt1b Or10j27 H2bc27 Mrpl28 Trim47 Cracr2b Acp2 Zc3hc1 Rundc1 Bhlhe22 Arhgef15
C1d Raly Klf16 Iws1 Cdk6 Pbld1 Arl3 Prss16 Cdh8 Npff Klhl9 Srp72 Polr2k Zxdc Fam43a Slc7a4 Mrc1 Rnf168 Pex10 Nhlrc1 Dusp10 Rab3c Usf1 Lzic Tm4sf19
Ehf Hbq1b Lrrn3 Strip1 Pikfyve Syn1 Cachd1 Igkj3 Wasf1 Ggnbp1 Polr2i Hacd4 Leprot Sars1 Chst14 Nceh1 Pak6 Cdpf1 Arid4b Gmpr2 Csl Ddr1 Nt5dc3 Cpsf1 C8a
Khdrbs1 Ift56 Tmem163 Pds5b Gfpt2 Pnmt Bckdhb Pop7 Tomm40l Vta1 Ckap5 Ift88 Hoxa7 Uba7 Wbp2nl Rpl35a Lmod2 Trim56 Sema3b Rbm17 Stx18 Msln Mdh2 Lmbrd2 Sim2
Ndc1 Gal3st2 Or10s1 Pgam5 Tmem238l Scn1b Dpf1 Klk4 Bsg Tesk1 Mettl9 Prrx1 Gtf2i Tshz2 Clk1 Kdelr3 Pitx2 Kcnn1 Zfp998 Adrb3 Prss44 Efemp2 Polr2d Pbx2 Tomm7
Fam228a Cers4 Mst1 Adarb2 Gpr33 Camsap2 Gm10643 Sf3b4 Pakap Rsph1 2810021J22Rik Hpcal4 Bsx Maea Nipal3 Cep63 Mal2 Herpud2 Ivns1abp Gdf9 Zfp637 Arrdc4 Atg13 Ube2m Rgp1
Cnot2 Utp6 Scube2 Prrt2 Numa1 Slc25a33 Tmem117 Septin2 Rpl18a Cuta Zfp300 Smim26 Ddx54 Shc1 Cops9 Begain 4931422A03Rik Dnajc18 Kcnk18 Pik3c2b Mapk4 Clk4 Vgll4 Slc13a2 Igkv8-21
S100a3 Or6z6 Lrrc61 Astn1 Vps51 Ttll8 Parpbp Desi1 Gm11042 Gm10842 1700012B07Rik Zfp786 Lyrm2 Nos2 Tpd52l1 Arg1 Psmd5 Clcc1 Zfp287 Frs3 Slc41a2 Riok2 Snap29 Drc2 Otos
Dnah5 Pdhb Ap4s1 Rpp14 Morf4l1 Rbbp4 Trbv12-2 Krt40 Gm20715 Gm8206 Pofut4 Lpcat2 Pik3r3 Tex101 Cdh22 Scgb2b3 Trgj4 Snf8 Ccnf Rem1 Samd8 Zhx2 Slc22a12 Bpgm Cdc14a
Gramd1c Cfap410 Hmgn5 Kif3b Apoc3 Msantd5f6 Ccnk Cib1 Hps6 Saa4 Pwp2 Prdm10 AI606181 Traf4 Tmem39a Cldnd1 Tmem68 Abca7 Ptger4 Rbms2 1700064H15Rik Gabra2 Khsrp E2f6 Podxl2
Gm42674 Gm17416 Map3k2 Adam1b Mafg Ccdc146 Tex10 Gemin8 Ovol1 Prrc2a Agpat4 Serpini1 Zfp369 Tmem200b 4930519P11Rik Fstl3 Bloc1s1 Nat8f1 Mybbp1a Cav2 Plk4 Zfp141 Evl Wrap73 Gcfc2
Tacr1 Kctd15 Fgd5 Kdm5d Ddx25 Anapc10 Mok Gm20517 Tmem123 Snx31 Ubc Nom1 Mroh5 Tgfbrap1 Fam20b Hdgf Ogfrl1 Klk12 Gm37240 Gckr Nup210l Lmbrd1 Rgl1 Elmo1 Atrnl1
Synpo2l Sf3b3 Galk1 Mak16 Atp6v1b1 Xkr7 Prr33 Ppm1j Sfmbt2 Nubp2 Dld Lin52 Adgrv1 Phospho1 Fhip1b Arg2 Zfp553 Retreg3 Entpd2 Mettl24 Bola3 Cdyl Dck Arhgap18 Thoc1
Dyrk2 Dipk1a Vps41 Nsd1 Nap1l5 Tex264 Mnt Atraid Tsc22d2 Tusc1 1810049J17Rik Zfand2b Prkci Sergef Brd2 Tbx20 Spem2 Dand5 Iqcf5 Cnot8 1700028K03Rik Pcbd2 Rps10 Or2i1 Entpd1
Gpr165 Hoxa11 Lrrn1 Nfic Phyhd1 Bcl11a Naxd Uba2 Tmem143 Oxct2b Ndufb9 Inpp5j Pilrb2 Phf21b Rdx Septin9 Pno1 Cplane2 Mapk8ip3 Bcas1 Czib Ube2d2a Anapc16 Plek2 Pcdhb1
Akap5 Zap70 Cfap251 Chid1 Fam187a Ssu72 Appbp2 Pramel15 Mapk10 Pex11a Smim10l1 Eif3e Dnajb3 Kmt5c Ppp3ca Prss38 Plekhg1 Fam220a Trp53bp1 Eif1 Slc32a1 Lonrf3 Stk11 Snx17 Sod3
Huwe1 Csf2ra Lgi3 Dek Kdm4d Btbd9 Ryr1 Nrsn2 Masp1 Aptx Osbpl1a Hmbox1 Tgtp2 Insrr Epc2 Slc25a21 Mul1 Anxa7 Arhgef26 Trpm2 Abcb1a Tbc1d9b Gm6871 N4bp2l1 Dipk1b
Clybl Ecsit Herc2 Txndc11 Lrrc36 Sfxn2 Clasp2 Zfp366 Crls1 Zfp512 Cdh26 Aig1 Gm13090 Dnajc17 Trpm4 Tac1 Degs1l Hk2 Six2 Cdk16 Ccdc24 Ppp1r3b Paxip1 Olfml2b Slc39a2
Atp5pd Ifrd2 Arhgap23 Eif1ad10 Zbtb16 Mthfr Slc25a48 Gli1 Gng8 Dexi Pecr Itga5 Ift38 Rpl3l Dtd1 Adamtsl2 Slc39a4 Angptl7 Fgf5 Commd8 St6galnac6 Anp32b Gstm4 Prcd Krtap12-22
Armcx5 Zfp579 Fxr2 Fmo5 Rbm19 Krtap5-2 Vmn1r4 Pnrc1 Zfp583 Lbp Krt74 Mapk12 Lipm Gm21969 Vcf2 Khnyn Efcab9 Rasa1 4930535I16Rik Cttnbp2nl Ttc23l Espn Klk7 Ep400 Atg2b
Trp53rkb Ogfod1 Cyp4f15 Med6 R3hcc1l Abracl Nova2 Agl Zfp251 Ceacam11 Parp14 Ergic1 Pskh1 E2f7 Fem1a 3110070M22Rik Calhm1 Ddx56 Emc10 Klf15 Angel2 Aven Odad1 Sspn Tekt5
Zfp1006 Hoxa2 Tspan31 Cenpf Ttll12 Cyp8b1 Tyro3 Tmem265 Galr3 Lhx5 Mnx1 Hoxa6 Jade1 Pja2 Dhrs11 Aass Ints12 Lima1 Hspg2 Pycr1 Gtpbp8 Dtx1 Smg5 Serpinb5 Ramac
Cav1 Chmp1b2 Rnf217 Zscan29 Ntrk2 Ago4 Nr2c1 Rps25 Kcnj3 Grk2 Amigo3 Fggy Igkv16-104 Pard6b Zfp696 Zswim9 Vasp Cdc42bpg Luzp2 Sort1 Nxf7 Serpina12 Trip4 Cwf19l1 Inafm2
Prkar1a Fbxw4 Pdzd9 Itpr3 Stx2 Wdr54 Gria3 Pbp2 Mrpl4 Or2p2 Opn5 Evc2 G3bp2 Antxrl Dnmbp Slc18b1 Gria1 Dnajc22 Dars1 Pold3 Far1 Kctd2 Chrna10 Acot12 Dlx4
Mrpl54 Noxa1 Pex16 Onecut2 Klhl2 Leng8 Arfip1 Pttg1ip Tmem11 Bsnd Mttp Aif1 Pi4kb Spmap2 Rnaseh2c Kbtbd13 Tollip Ccdc127 S100a4 Prkab2 Xrra1 Gpr21 Tmem89 Tceal6 Tgfbr3
Dnmt3l Trim36 Timm44 Cst7 Prr18 Camk2n1 Sprr4 Crygc Blcap Trp53i13 Arhgap39 Nol8 Actr6 Polr2j Clcn3 Lama5 Phox2a Eif1ad Spata31d1a Cibar2 Hps5 Fancb Fam241b Spryd7 Hsd11b2
Ptp4a3 Samd4 Dusp16 Rdh9 Il18rap Abcg5 Or5aq6 Trub2 Enpp4 Epha3 Dcun1d3 Proz P2rx3 Wdr46 Whr1 Me1 Mcm7 Pigr Nat2 Smco4 Avp Or9a2 Txn2 Lrrc43 Mlc1
Spats2 Crmp1 Nsun3 Rab8b Cep41 Zbtb14 Hsd17b14 Serpinb6c Kitl Zfp937 Tacc3 Akr1a1 Magoh Mmp24 Plekha5 Lmtk3 Epha4 Gbgt1 Zfp472 Nsun5 Flacc1 Abcg8 Rab31 Misp3 Zfp449
Abitram Zfp451 Exoc3l2 Mapk11 Ciapin1 Msrb3 C1s1 Ccdc57 Tsn Slc35g1 Tsnax Kank1 Pkd1 Gm16968 Fsip1 Lepr Zfp273 Paip2 Or5d38 Ino80 Zfp345 Tnfaip8l1 Heatr5a Pheta1 Dcxr
Etf1 Sema4a Igkv12-89 Otud6a Gpr162 Spta1 Crocc2 Nphp4 Uevld Gabrb1 Olig2 Mpi Zmat1 Usp35 Ap3s1 Cct8l1 Gm5414 Snx5 Spmip7 Rabl6 Mlana Pou3f4 Mboat1 Larp7 Zfp114
Ccnyl1 Snai2 Kdm4a Plec Ncr1 Olig1 Gm5627 Ndufaf4 1810024B03Rik Ceacam9 Zfp11 Ranbp3 Nkain4 Fmo1 Tll1 Cchcr1 Azgp1 Guca2b Dok2 Ldlrad3 Alb Ubtfl1 Gm2381 Npepl1 Aqp11
Atcay Or9g20 Ubap2 Nol4l Igf2bp3 Saxo1 Gmppa Mxra8 Slfn3 Tmigd3 Dnhd1 Trappc2b Or8b101 Hacd2 Fshr Slc6a19 Meis1 Ppat Card10 Tceal8 4930558K02Rik Dnah17 Cnih2 Sdha Arhgef18
Ndufa3 Pms2 Dennd6a Mthfs Mrm1 4930523C07Rik Hnrnpa2b1 Or2ad1 Syt4 Zfp994 Primpol Wdr93 Adam33 Svip A930009A15Rik Sack1c Zfhx4 Zfp202 Ddx20 Slc27a4 Stxbp1 Fancf Lypd3 Dpm2 Cep19
Ca9 H2ac11 Nenf Aox3 Wnt10b Ctnnd1 Wfdc3 Nlrc5 Rnf17 Mcrs1 Acot2 Tyrobp Pdcd10 Rrn3 Cd1d2 Pmm2 Hsd17b7 Cdh1 Zfp831 Btla Hand2 C5ar1 Ifngr2 Kcnc2 Slc24a3
Dmd Sp1 Tmem273 Apobec2 Tbc1d9 Edil3 Krtap8-1 Kti12 Myo16 P2ry2 H2-Eb2 Ccdc3 Lrrfip1 Fbxw2 Cacna1e Gm10308 Krt14 Aspn Wnt3 Utp25 Trp53tg5 Zmat4 Lpar3 Dixdc1 Pkd2l2
Commd2 Six6 Tuba8 Pbk Ablim1 Washc5 Tpi1 Syt11 Apon Lrrc24 Adrb1 Pld3 Itm2a Rybp Rbm42 Gm12830 Slitrk2 Sowaha Lcn5 Adprhl1 Tmem167 Il19 Maml1 Pbdc1 Kdelr2
Afg3l2 Kdr Napb Birc2 Nol6 Gm10654 Gpn1 Aspa Zmym2 Taf7l Sppl2c Ndst4 Ccnd3 Cntnap2 Prpsap1 Ttc38 Kiss1r Slc22a15 Fam162b Unc13c Chrdl2 Chchd5 Nsmce2 Rnf19a Cog3
Fzd5 Ccl26 Prorp Zp1 Usp3 Cep85l Bcl6b Kcne2 Mapk14 Jph3 Mrm3 Ssna1 Sprr5 Zfp296 Clec12b Pus1 Cyp2t4 Xkr4 Socs4 Ntf5 Coq8a Casp4 Wdr36 Ephb6 Macf1
Tsen34 Clmn Ferd3l Scfd2 Apoc4 Tm4sf1 Oscp1 Cypt12 Luzp1 H2ac15 Adk Zfp329 Snx14 Plaat3 Krt222 Eif2ak3 Nampt Hsdl2 Kif26b Npdc1 Krt7 Spred3 Ctrb1 Tnfrsf22 Dpagt1
Dlec1 Apob Alkbh1 Prrt1b Slc12a4 Rab1a S100a10 Asnsd1 Syvn1 Fgfr4 Gtf3c5 Trpm6 P4ha1 Txlng Sag Hars1 Gm19345 Ccl25 Scamp3 Sap30bp Amot Brd10 Ankhd1 Sh2d7 Jph1
Slc26a9 Arsi H60b Med13 Tbx21 Fam240a Il1r2 Pnpla3 Rnaseh2b Shox2 Macrod2 Fyco1 Tprn Otud4 Efhc2 Phactr2 Fig4 Cenpx Ajap1 Rpl35 Ppp1r42 Cenpl Trim52 Ssr2 Cdc42bpa
Erich1 Twist1 Nudt1 Dido1 Mapkapk5 Rnf207 Plet1 Pla2g12b Fank1 Pappa2 Spata31d1e Rab3b Flywch1 Sbspon Cbx5 Gjc2 Ankrd9 Mark2 Rbx1 Sec61bl Prag1 Sec31a Pecam1 Tnn Cntn2
Golga7b Med18 Gpank1 Cyhr1 Nxf1 Eva1b Psmc5 Sgpl1 Ptgdr Tspan8 Rchy1 Trim28 Ccdc13 Mtss2 Gm9776 Efcab11 Ppme1 Dip2b Sfmbt1 Banf2 Rps6ka1 Ak7 Cspp1 Tbcd Mdfic
Hmgcr Mrps9 Mrpl41 H2-T10 Zkscan1 Kptn Alg1 Troap Pum1 Cct4 H3c2 Baz1b Ell Taf5 Purb Cilk1 Chtf8 Cdc50b Glrb Tie1 Ptgs2 Setx Ifi27l2a Anxa6 Ptpre
Zfhx2 Clu Sox4 Mad2l1 Fam3a Cyb5d1 Bex1 Znfx1 Inpp5a Farp1 Polr2b Il17b Guf1 Sympk Ksr1 Dnajb7 Klf3 Gramd2b Hspa5 Rfx8 Dchs2 Dolpp1 Psma8 Cfi Dedd2
Il15ra Tom1l2 Zfp422 Nod2 Ccdc85b Mon2 Dcaf12l2 Pard6g Pax1 Timm23 Gipc3 Ckmt1 Or2r3 Mtmr9 Actr10 S1pr1 Mrps23 Or4b1b Scarb2 Ctse Hagh Mfsd11 Pcdh8 Fbxo47 Nkx6-1
Myg1 Aadacl4 Ddx50 Lrrc4 Alas2 Or6c69b Ift122 Gm9955 Gja1 Gsg1 Rtp2 Arhgap33 Nebl Taf9b Qtrt1 Cirbp Sec22c Twf2 Pfdn6 Porcn Ugt1a2 Bpifb5 Wnt10a Sccpdh Vwa1
H2aj Pou2af1 Eno3 Pde7a Acot1 Ms4a4c Srsf12 Yif1b Mterf3 Vsig10 Capn5 Cbln4 Pigs Arhgef37 Arhgap4 Prm1 Sclt1 Pabir2 Dnmt1 Gm10447 Lamc1 4930544G11Rik Myl9 Ikbkg Or5be3
Smim1 Pdpk1 Ak4 Cox4i1 Cope Ing2 Or6c38 Disp1 Fads2 Stk4 Itgb8 Pdia6 Hccs Cyp2a12 Rnf25 Zmynd12 Ppib Naxe Cilp Cbfa2t3 Oaz3 Prima1 Nbdy Mzb1 Stab2
Yipf3 Med17 Dusp3 Etfbkmt Dclre1b Pipox Ddx42 Amer1 Neu4 Emx1 Rprd1b Gykl1 Nr2f1 Rassf8 4930404H24Rik Tmem60 Hnrnpa1 Ifnl3 Cables1 Svopl Cdk18 Hbp1 Dcp1b Ube2a Lrig3
Slc6a9 Tfe3 Wwc1 Hivep1 En1 Sipa1l1 Slc1a2 Bloc1s6 Xpot Arf3 Ppid Pgm2 Sash3 Tmem248 Nxph2 Dmbx1 Smarca4 Slc9a7 Traj57 Ift22 Cxcr2 Fitm1 Slc38a1 Iqcf6 Bysl
Derl1 Invs Cd200r1l Cacna1b Aimp2 Hnmt Cyc1 Cdk17 Enox1 Pcdhgb2 Fam171b Hexim2 Gabra1 Prg4 Gal3st1 Pms1 Gsdma3 Cttnbp2 Pld2 Phxr2 Spata33 4930444P10Rik Snrpn Prpf8 Adh5
Cyp3a25 Galnt14 Pacs1 Mtmr10 Sumf1 Il36b Pcdh9 Agr2 Sh2d1a Sec24b Acadvl Ttc16 Dennd1b Gucy2e Gtf3c4 Zfp420 Col25a1 Gbp8 Ccl9 Coro2a Ppm1g Mafk Lgalsl Setd6 Hpdl
Adhfe1 Gm26620 Asap2 Zfp617 Rab39b Hmcn1 Bcl2l1 Krtap4-24 Zfp322a Zgrf1 Ephx4 Zfp445 Gstm6 Slc12a3 Zfp358 Prkag1 Smarcc1 Trbj1-5 Mkrn2 Lins1 Ttpa Hif1an Tgfbr1 Marchf7 Sec11a
Pdlim7 Ntpcr Sfta2 Tent5c Xkrx Cstl1 Slco5a1 Ago3 Rbbp7 Asb2 Pcdha7 Dqx1 Scyl1 Cyp2s1 Saysd1 Cimip3 Slc25a35 Mrpl24 Bach2 Cacnb1 Xiap Mesd Mea1 St6galnac3 Tprg1
Fastk Rac1 Soat1 Akr1b10 Spns2 Popdc1 Dot1l Espl1 Map3k10 Folr1 Faiml Trappc10 Elovl5 1700020N15Rik Atf2 Rab33a Grhl2 Ficd Defb5 Zfp467 Crhr1 Mbd4 Brd9 Paics Zfp280c
Slc9a2 Or2y8 Snx22 Zscan26 Prkd3 Zfp182 Gfra2 Crtc1 Tmem184b Ttc9c Lyset Rbks Klhdc2 Cycs Ubxn7 Serpinb9 Adam11 Bpifb4 Bacc1 Mafb Slc22a14 Anxa9 Teddm1a Lhx3 Il11
Senp5 Gabrg1 Duoxa1 Fam167b Cuedc2 Rhbdl2 Cd300ld3 Pacc1 Stx7 H1f4 Nlrc4 Sbk3 Rbp4 Nexmif Tnnt1 Tstd1 Slc7a2 Rcn1 Vsnl1 Cckbr Iigp1c Mob3b Nrbf2 Adgrf4 Bcr
Mmgt2 Anapc2 Slc37a1 Hfm1 Dazap2 Jsrp1 Defb21 Fcho1 Rab40c Or4d10c Lgmn Kcnq2 Ndufaf6 Poldip2 Tppp Eloc Slc13a5 Usp20 Ncbp2as2 Tgfb3 AU015836 Zfp740 Rev1 Slco2a1 Hdc
Unc5cl Ctu2 Ern2 Aar2 Tbccd1 Hsbp1 Cdkl1 Gm21992 1700028J19Rik Ackr3 Rmdn3 Arid1a Spink8 Taf4b Pmpcb Iglj3p Ccdc172 Ncbp2 Anapc5 Lrrc15 Cdk2ap1 Fbxl2 Gm8237 Edf1 Prdm6
Mgat4f Gm5617 Krtap6-3 Npr3 Pkd2 Asic3 Rpl27a Chmp2b Trim26 Hoxc12 Coro1c Cerk Sgk1 Il7 Faap100 Pgpep1 Ranbp6 Gm12888 Lsm5 Fosl1 Wnk2 Cep57l1 Itln1 Mtfr1 Atox1
Sumo1 Bcl9 Ceacam18 Gm6569 H2ab1 Usp54 Zfp513 Extl2 Ptdss2 Arl8a Mrpl49 Tmem170b Sel1l2 Kctd3 Nfe2l1 Sema6a Samd5 Ccdc191 Fzd8 Nf1 Prkaa1 Ssbp2 Dnajc9 Gm136 Vhl
Ttl Stim1 Pih1d2 Paxbp1 Nmrk2 Trappc11 Prss57 Fsip2l Slc25a46 2610028H24Rik Arl16 Cenpu Mib1 Fmnl1 Mup21 Creg1 D630045J12Rik Lypd9 Uba52 Atrip Ccm2 Lrrc26 Dusp28 Fez2 Mthfd1
Csnk1a1 Acad9 Rsf1 Cand2 Pglyrp4 Pea15a Oprd1 Zik1 Sfn Stbd1 Emilin2 Abcb8 Or10ad1c Fbxw20 B230307C23Rik Degs1 Spmip2 Nsrp1 Gfra4 Gar1 Ccr9 Pde1b Sox14 Hamp2 Irx3
Rita1 Rnf186 Thoc6 Cebpa Rxfp3 Zfp457 Ogn Tomm20l Ammecr1 Trim67 Capn6 Hmgb4 Mef2b Gsta2 Cul4a Ppp1r21 Rftn2 Spmip10 Hk1 Ccl2 Grik2 Stac Smpdl3a Usp51 Ugt1a1
Golga2 Atp8b2 Pld5 Pde4a Arfgap2 Glt8d1 Pou4f2 Zfp839 Rit1 Lamb1 Foxb1 Tfg Noxred1 Sdc3 Tmem135 Fbn2 Trmt6 Btbd2 Cfap20dc Gm42957 Rimklb Tox4 Cdca8 Serpinb6d Pcdh7
Eif2ak2 Manf Tnrc6c Ldhd Ess2 Nccrp1 Acot11 Trafd1 Eif4e2 Mogat2 Defb19 Myh13 Gnat1 Fam186a Dapk2 Trim50 Gpm6a Kcnmb1 Actn4 Ebna1bp2 Tpbpb Iapp Capstert 1700013G24Rik 1810010H24Rik
Slc22a13 Krt84 Tufm Dennd5a Csrnp3 Ube2s Trem1 Mid2 Dnai7 Catsperd Hoxb4 Gramd1b Dhx37 Grin3a Rad54b Wdr38 S100a2 Vrtn Yeats2 Jakmip1 Clec4b1 Vps52 Ppy Map7d3 Rfng
Drg1 Rgs16 Spred1 Diras2 Srrm1 Kat7 Tns2 Zfp128 Dzip1l Mmgt1 Dkkl1 Stambp Nkapd1 Frmd3 Apold1 Pole4 Prkaca Rps19bp1 Gpr180 Arid3a Pcdh12 Hmbs Rpl7l1 Zfp866 Rbm41
Tmem192 Il16 Tbc1d30 Tspan32 Btbd6 Slc29a2 Usf2 Ndufs7 Asb1 Slc35f3 Lancl2 Ndufa9 Prr14l Il1rapl1 Ap2a1 Acadsb Bcam Rfc5 Rffl Vmn1r200 Rpl9 Hs3st4 Phactr3 Spmip8 Fam216a
Thtpa Atp6v0e Epha2 Itfg1 Brd1 Synpr Pkn2 Itgb3bp Hao1 Mamstr Il22ra1 Fam193a Klk9 Pitpnm3 Zbtb35 Fhit Noazfp Iglj3 Hspa12a Ikzf4 Nop10 Ndufs5 Zfp763 Gabrp Slc6a5
Zfp707 Grk1 Or5h19 Casp6 Fam168a Hus1 Dleu7 Lrfn4 Tmem63a Ccr6 Nek4 Tut1 Ehbp1l1 Eeig1 Dnaaf10 Ift74 9030612E09Rik Carf Gstcd Edn1 Krtcap2 Smyd5 Qser1 Pex6 Adgrf2
Etfa Mymx Chst11 Pvr Rbm8a Dnaaf2 Tcea2 Spata22 Frmpd1 Gnb2 Mesp2 Nmrk1 2610021A01Rik Fut4 Zfp354a Banf1 Fam163b Asphd2 Akirin2 Map4k1 Vill Ces1b Zfp759 Krt81 Acap3
Rce1 Kif2b Ice2 Foxp1 Kantr Snapc3 B3glct Pgap4 Slamf1 Oard1 Apobec1 Rab1b Sorbs3 Mixl1 Ctsw Pnpt1 Npy2r Gucy1a1 Cdk8 Srsf4 Mark1 Clca1 Hhatl Camkv Tcta
Lrrc28 Scgb1b2 Zfp503 Raver2 Ptger1 Spg11 Gm10840 Ggcx Chst3 Etfb Or4a15 Pla2g10 Inha Defb10 Bpifb1 Hs6st3 Ercc5 Zfp160 Cnppd1 Il5 Map2k5 Lypd6b Abca2 Lyn Or10a3n
Cnpy4 Ca5a Ephx1 Oca2 Ifi27 Zfp738 Syf2 Prdx3 Clba1 Ttll7 Fbln5 Gm10941 Prdm5 Wdr24 Slc1a1 Cnn2 B130006D01Rik Usp38 Zfp770 Ctdnep1 Gm21974 Mre11a Dph3 Zp3 Man1a2
Cpa1 Med30 Fam204a Oxnad1 Tppp3 Celf3 Gm14548 Mfn2 Nabp1 Hesx1 Aifm2 Zfp574 Nap1l3 Nfatc4 Tfpi Chst9 Necab3 Dnm1 Myo1d Mpz Mprip Spint5 Thbs4 Mfsd2b Catsper4
Tmem38a Gfra3 Sdccag8 Mrpl9 Tkfc Ptger2 Tceanc Dcaf8 Saa3 Pgd Coxfa4 Tmem270 Trgv5 Hcrtr2 Hnrnpm Zmiz2 Il12b Gm9837 Gadd45g Nr4a3 Satb2 Gpr55 Get3 H2-T13 Cd37
Usp32 Calm1 Uqcc5 Mkln1 Wnt5a Tiparp Igsf11 Sox9 Eny2 A4galt Pex7 Tcl1b1 Tm7sf3 Naip6 Gpc6 Spaca3 Atp2b3 Gck Lcor Galr1 B4galt2 Fgfrl1 Acsbg2 Pard3 Plg
